Organism: Gallus gallus
Source: Gene Ontology annotations
Aspect: biological process
Evidence codes: IBA biological aspect of ancestor; IEA electronic annotation

Genes annotated directly: involved in, IEA (15):
- GTF2E2 (general transcription factor IIE subunit 2)
- MAZ (MYC associated zinc finger protein)
- POLR2C (RNA polymerase II subunit C)
- GTF2F2 (general transcription factor IIF subunit 2)
- TAF11 (TATA-box binding protein associated factor 11)
- GTF2H5 (general transcription factor IIH subunit 5)
- GTF2A1 (general transcription factor IIA subunit 1)
- A0A8V0ZKV7
- POLR2E (RNA polymerase II subunit E)
- POLR2L (RNA polymerase II subunit L)
- GTF2A2 (general transcription factor IIA subunit 2)
- ELOB (elongin B)
- POLR2F (RNA polymerase II subunit F)
- TAF7 (TATA-box binding protein associated factor 7)
- GTF2H1 (general transcription factor IIH subunit 1)

Genes annotated directly: involved in, IBA; IEA (6):
- CCNH (cyclin H)
- MNAT1 (MNAT1, CDK activating kinase assembly factor)
- TAF4 (TATA-box binding protein associated factor 4)
- TAF10 (TATA-box binding protein associated factor 10)
- CDK7 (cyclin dependent kinase 7)
- TAF2 (TATA-box binding protein associated factor 2)

Genes annotated directly: involved in, IBA (8):
POLR2D, POLR2I, A0A8V0XW40, TAF8, A0A8V0X772, GTF2H2, TAF4B, GTF2H3

Genes annotated directly: involved in, IEA; IBA (4):
ERCC3, GTF2A1L, GTF2E1, LOC428778

Further genes annotated to more specific terms (48):
- VPS72 (vacuolar protein sorting 72 homolog)
- ATAD2 (ATPase family, AAA domain containing 2)
- INTS2 (integrator complex subunit 2)
- INTS12 (integrator complex subunit 12)
- INTS5 (integrator complex subunit 5)
- SMARCB1 (SWI/SNF related, matrix associated, actin dependent regulator of chromatin, subfamily b, member 1)
- GLYR1 (glyoxylate reductase 1 homolog)
- APOBEC2 (apolipoprotein B mRNA editing enzyme catalytic subunit 2)
- TBP (TATA-box binding protein)
- KMT2A (lysine methyltransferase 2A)
- INTS10 (integrator complex subunit 10)
- BRD7 (bromodomain containing 7)
- PRMT3 (protein arginine methyltransferase 3)
- KDM5A (lysine (K)-specific demethylase 5A)
- SGF29 (SAGA complex associated factor 29)
- A0A8V0X885
- WBP2 (WW domain binding protein 2)
- ARID5B (AT-rich interaction domain 5B)
- VWA9 (von Willebrand factor A domain containing 9)
- INTS1 (integrator complex subunit 1)
- INTS4 (integrator complex subunit 4)
- PHF2 (PHD finger protein 2)
- EP300 (E1A binding protein p300)
- RBM14 (RNA binding motif protein 14)
- TET2 (tet methylcytosine dioxygenase 2)
- PPP2CA (protein phosphatase 2 catalytic subunit alpha)
- N6AMT1 (N-6 adenine-specific DNA methyltransferase 1 (putative))
- INTS11 (integrator complex subunit 11)
- INTS9 (integrator complex subunit 9)
- TAF9 (TATA-box binding protein associated factor 9)
- ASH2L (ASH2 like histone lysine methyltransferase complex subunit)
- INTS6 (integrator complex subunit 6)
- DR1 (down-regulator of transcription 1)
- ESR1 (estrogen receptor 1)
- RBX1 (ring-box 1)
- OGG1 (8-oxoguanine DNA glycosylase)
- INTS15 (integrator complex subunit 15)
- ATF2 (activating transcription factor 2)
- AICDA (activation induced cytidine deaminase)
- ATAD2B (ATPase family, AAA domain containing 2B)
- INTS7 (integrator complex subunit 7)
- TAF3 (TATA-box binding protein associated factor 3)
- KAT7 (lysine acetyltransferase 7)
- NOC2L (NOC2 like nucleolar associated transcriptional repressor)
- TET1 (tet methylcytosine dioxygenase 1)
- PPP2CB (protein phosphatase 2 catalytic subunit beta)
- TAF1 (TATA-box binding protein associated factor 1)
- INTS3 (integrator complex subunit 3)

GO term: transcription initiation at RNA polymerase II promoter
A transcription initiation process that takes place at a RNA polymerase II gene promoter. Messenger RNAs (mRNA) genes, as well as some non-coding RNAs, are transcribed by RNA polymerase II.
Identifier: GO:0006367
Synonyms: transcription initiation from Pol II promoter; transcription initiation from RNA polymerase II promoter
Parent terms: is a DNA-templated transcription initiation; part of transcription by RNA polymerase II
Child terms with annotated genes: transcription initiation-coupled chromatin remodeling (26); RNA polymerase II preinitiation complex assembly (13); RNA polymerase II transcription initiation surveillance (16)
